MP_ABNORMAL_PRIMORDIAL_GERM_CELL_PROLIFERATION
Mus musculus, MSigDB 2026.2.Mm, Mammalian Phenotype Ontology

anomaly in the ability of the primordial germ cell population to undergo rapid expansion by cell division

Exact source: MP:0008390

Members (12):
Faap100, Foxa3, Zfp296, Eif2s2, Ddx4, Lhx9, Kitl, Pin1, Kit, Larp7, Brip1, Fancl
